# nephrotic syndrome type 18

Organism: Danio rerio
Source: Alliance of Genome Resources disease annotations
Evidence codes: IEA electronic annotation

A familial nephrotic syndrome that has material basis in by homozygous or compound heterozygous mutation in the NUP133 gene on chromosome 1q42.

Associated genes (1):
- nup133 (nucleoporin 133): implicated via orthology, IEA based on NUP133 (Hsa)

Identifier: DOID:0080393
Synonyms: NPHS18
Parent terms: is a autosomal recessive disease; is a familial nephrotic syndrome
